MAP2
Homo sapiens, Harmonizome dataset Pathway Commons Protein-Protein Interactions

microtubule-associated protein 2. This gene encodes a protein that belongs to the microtubule-associated protein family. The proteins of this family are thought to be involved in microtubule assembly, which is an essential step in neurogenesis. The products of similar genes in rat and mouse are neuron-specific cytoskeletal proteins that are enriched in dentrites, implicating a role in determining and stabilizing dentritic shape during neuron development. A number of alternatively spliced variants encoding distinct isoforms have been described. [provided by RefSeq, Jan 2010] (NCBI Entrez Gene Database, 4133)

Link: http://www.ncbi.nlm.nih.gov/gene/4133
Set type: interacting protein
Association: protein-protein associations from low-throughput or high-throughput protein-protein interaction data
Measurement: association by data aggregation

Genes (291):
TUBB, AKAP11, DEXI, ACTB, HYCC2, IPPK, GIPC1, VIPAS39, EBAG9, FGF12, EIF3K, AKAP1, PTBP3, FAM120A, NME2, SNRNP48, EIF3C, FASN, SUGP2, NOL8, VPS33B, HNRNPUL1, GAPDH, MYO7A, XIRP1,
TMEM33, DDX55, OGT, ENKD1, STIP1, SPRR4, AKAP5, BRSK2, YWHAH, PPIH, RTCB, MAPKAPK5, ZNF239, PRKAR1A, VCY, SPANXN4, GCDH, CCNB3, EIF1AY, DHX9, OTUD6B, MARK1, PIMREG, KLHL40, CSNK1E,
AURKA, MYH2, SRP19, DUX3, TTBK1, CLASP2, RALY, HSP90AA1, ELAVL1, GRIN1, DIAPH3, FRG1, XRCC6, FLII, PUM1, CMBL, APP, GSK3B, TRIM21, SF3A1, NOC2L, ANAPC15, NCBP3, XRCC5, IQGAP3,
BRSK1, PRKAR1B, INTS3, TEX15, GCC1, PA2G4, SACK1H, LAGE3, SRSF9, MYBBP1A, LRRFIP2, MAPKAPK3, CNOT8, DAG1, PUF60, UBD, AMMECR1L, SRRM1, HSPA1B, CROCC, RPL22, HMMR, SLAIN2, DYNC1I1, SCN3A,
IQCB1, CELF1, NARF, HMGN3, ALB, PRKAR2A, RPL23A, PSMD4, RB1CC1, C8orf33, RPL39L, SRSF5, AXIN1, ELOF1, BANF1, CLIP4, PRKG1, PRPF3, DNAJC8, TMA7, MAGOH, SACK1D, MARK2, HNRNPF, PCM1,
RPS18, KANSL2, IFRD2, UNC45A, BBS9, GRIA4, PALM2AKAP2, ASXL1, PHF5A, CAMSAP2, CSNK1D, UBC, PDCD7, RPL29, PTBP1, PRKACA, LDHB, PSMD8, PCMTD2, AIMP2, MARK3, SERTAD1, SPC24, CSNK2A2, ARHGEF17,
TMEM252, YBX1, TBC1D22B, CCDC28A, DYNC1I2, WDR5, CBFB, RBM14, GLIPR2, MATR3, SYNCRIP, CTTN, SRC, HADH, PIN4, CALU, RNPC3, FYN, TUBA1A, CCNT1, PSMD13, NR4A1, NEDD4L, C1orf35, PRKAR2B,
EHHADH, PPARG, DYNLL2, FOS, PAFAH1B1, SUPT16H, HSD17B4, DENND6B, RAE1, UPF1, PTBP2, SACS, MARK4, ARHGEF2, HNRNPA0, ACTN1, PPP2R3B, AKAP9, MSL3, CDC42EP1, RPS28, HNRNPU, VRK1, EPB41L4A, TTLL7,
PLEC, PDE4DIP, CTNNA1, SF3B1, ZMAT5, CELF2, CSNK1A1, TAF15, RABEPK, TERF1, NRF1, KLF3, GRIN2D, NOL7, IGF2BP3, CYREN, PRR15, HNRNPR, HERC1, TARDBP, MDM2, APOE, HSPB1, NEFL, DIMT1,
CDC14A, TRIM33, MSH6, TMTC2, RBM4, CAMSAP3, TRIM44, RPS3, UBE2S, CCNG1, EIF4G2, APC, JUNB, NOP16, CPOX, RPL30, TENT4A, HIRA, HRAS, HNRNPH1, PCLO, ERI2, CTNNB1, RPS2, CDK17,
HLTF, LDHA, RBMS1, TCF20, POLB, NOPCHAP1, RAD51AP1, AKAP7, PSMC5, CPEB1, ABCF1, XPC, H1-4, OTUD4, RRP36, SPACA9, ADGRV1, FAM110B, KDM4D, HMGB2, SF3B2, PRDX1, IQGAP1, SART3, MYH9,
DRAP1, NEDD4, HECW2, GARIN6, PDAP1, FUS, SCHIP1, ILF3, RPL13, GRB2, NMT1, LARS1, BACH1, SETX, CCDC77, FYTTD1
